Organism: Homo sapiens
Source: Probes & Drugs

Targets (4):
- ALDH1A1 (aldehyde dehydrogenase 1 family member A1): biochemical pActivity 4.75
- KMT2A (lysine methyltransferase 2A): biochemical pActivity 4.5
- MEN1 (menin 1): biochemical pActivity 4.5
- TGR: biochemical pActivity 4.5

Compound: WAY-217424
